Phenotype: Duane anomaly
Species: Homo sapiens
Database: Human Phenotype Ontology gene annotations
Description: A condition associated with a limitation of the horizontal ocular movement with retraction of the globe and narrowing of the palpebral fissure on adduction
Identifier: HP:0009921
Synonyms: Limited eye motility from Duane anomaly; Limited eye movement from Duane anomaly
Parent terms: is a Incomitant strabismus

Genes with this phenotype in their diseases (29):
- NSMF (NMDA receptor synaptonuclear signaling and neuronal migration factor): hypogonadotropic hypogonadism 9 with or without anosmia (OMIM:614838, 1/3)
- MED13 (mediator complex subunit 13): intellectual developmental disorder 61 (OMIM:618009, 2/13)
- COL25A1 (collagen type XXV alpha 1 chain): fibrosis of extraocular muscles, congenital, 5 (OMIM:616219, 1/3)
- GJA8 (gap junction protein alpha 8): chromosome 1q21.1 deletion syndrome (OMIM:612474, 1/21)
- ACKR3 (atypical chemokine receptor 3): oculomotor-abducens synkinesis (OMIM:619215, 1/5)
- GJA5 (gap junction protein alpha 5): chromosome 1q21.1 deletion syndrome (OMIM:612474, 1/21)
- FBXO11 (F-box protein 11): intellectual developmental disorder with dysmorphic facies and behavioral abnormalities (OMIM:618089, 1/20)
- OPA1 (OPA1 mitochondrial dynamin like GTPase): Autosomal dominant optic atrophy, classic form (ORPHA:98673, very rare)
- UBA2 (ubiquitin like modifier activating enzyme 2): ACCES syndrome (OMIM:619959, 1/1)
- KCNN2 (potassium calcium-activated channel subfamily N member 2): myoclonic dystonia 34 (OMIM:619724, 1/5)
- KDM2B (lysine demethylase 2B): neurodevelopmental disorder with congenital cardiac defects and variable renal and ocular abnormalities (OMIM:621474, 1/1)
- MAFB (MAF bZIP transcription factor B): Duane retraction syndrome (ORPHA:233, very frequent); Duane retraction syndrome 3 with or without deafness (OMIM:617041)
- POLR1A (RNA polymerase I subunit A): acrofacial dysostosis Cincinnati type (OMIM:616462, 1/1)
- SALL1 (spalt like transcription factor 1): Townes-Brocks syndrome 1 (OMIM:107480, occasional)
- PPIB (peptidylprolyl isomerase B): Autosomal dominant optic atrophy, classic form (ORPHA:98673, very rare)
- DNM1L (dynamin 1L): Autosomal dominant optic atrophy, classic form (ORPHA:98673, very rare)
- SALL4 (spalt like transcription factor 4): Duane retraction syndrome (ORPHA:233, very frequent); Duane-radial ray syndrome (OMIM:607323, 12/13)
- HOXA1 (homeobox A1): HOXA1-related syndrome (OMIM:601536)
- DCC (DCC netrin 1 receptor): Horizontal gaze palsy with progressive scoliosis (ORPHA:2744, frequent)
- PIEZO2 (piezo type mechanosensitive ion channel component 2): arthrogryposis- oculomotor limitation-electroretinal anomalies syndrome (OMIM:108145, 1/1)
- CCNQ (cyclin Q): syndactyly-telecanthus-anogenital and renal malformations syndrome (OMIM:300707, 1/1)
- ZMIZ1 (zinc finger MIZ-type containing 1): neurodevelopmental disorder with dysmorphic facies and distal skeletal anomalies (OMIM:618659)
- CHN1 (chimerin 1): Duane retraction syndrome (ORPHA:233, very frequent); Duane retraction syndrome 2 (OMIM:604356)
- KIAA0586 (KIAA0586): Joubert syndrome with Jeune asphyxiating thoracic dystrophy (ORPHA:397715, occasional)
- CEP120 (centrosomal protein 120): Joubert syndrome 31 (OMIM:617761, 1/4)
- CSPP1 (centrosome and spindle pole associated protein 1): Joubert syndrome with Jeune asphyxiating thoracic dystrophy (ORPHA:397715, occasional)
- MN1 (MN1 proto-oncogene, transcriptional regulator): CEBALID syndrome (OMIM:618774)
- ROBO3 (roundabout guidance receptor 3): Horizontal gaze palsy with progressive scoliosis (ORPHA:2744, frequent)
- ARX (aristaless related homeobox): X-linked lissencephaly with abnormal genitalia (OMIM:300215)
